Formation of definitive endoderm
Homo sapiens, Harmonizome dataset Reactome Pathways 2024

Link: https://reactome.org/PathwayBrowser/#/R-HSA-9823730
Set type: pathway
Association: protein-pathway associations from curated pathways
Measurement: association by literature curation

Genes (15):
CDH1, CTNNB1, CXCR4, EOMES, FOXA2, GATA4, GATA6, GSC, MIXL1, SMAD2, SMAD3, SMAD4, SOX17, TBXT, TCF7L2
